GO term: glycerophosphocholine phosphodiesterase activity
Species: Xenopus tropicalis
Database: Gene Ontology annotations
Description: Catalysis of the reaction: H2O + L-1-glycero-3-phosphocholine = glycerol-3-phosphate + choline.
Identifier: GO:0047389
Parent terms: is a phosphoric diester hydrolase activity
Aspect: molecular function
Evidence codes: IBA biological aspect of ancestor; IEA electronic annotation

Genes annotated directly (1):
- gpcpd1 (glycerophosphocholine phosphodiesterase 1): enables, IEA; IBA
